Kinase: MAP4K2 (mitogen-activated protein kinase kinase kinase kinase 2)
Species: Homo sapiens
Database: KEA3, Cheng.PPI library
Content: binding partners compiled by Cheng and colleagues

Interacting proteins (12):
- DEFB1 (defensin beta 1)
- MAP2K4 (mitogen-activated protein kinase kinase 4)
- MAP3K1 (mitogen-activated protein kinase kinase kinase 1)
- MAP3K11 (mitogen-activated protein kinase kinase kinase 11)
- NACAD (NAC alpha domain containing)
- POT1 (protection of telomeres 1)
- PRDX4 (peroxiredoxin 4)
- RAB8A (RAB8A, member RAS oncogene family)
- SERPINA4 (serpin family A member 4)
- SNRNP35 (small nuclear ribonucleoprotein U11/U12 subunit 35)
- TRAF2 (TNF receptor associated factor 2)
- XRCC6 (X-ray repair cross complementing 6)
